2-oxoglutarate-dependent tRNA 5-methylcytidine formyltransferase activity
Mus musculus, Gene Ontology annotations

Catalysis of the reaction: 5-methylcytidine(34) in mitochondrial tRNA(Met) + 2 2-oxoglutarate + 2 O2 = 5-formylcytidine(34) in mitochondrial tRNA(Met) + 2 succinate + 2 CO2 + H2O.

Identifier: GO:0160290
Parent terms: is a 2-oxoglutarate-dependent dioxygenase activity; is a catalytic activity, acting on a tRNA
Aspect: molecular function
Evidence codes: IEA electronic annotation; ISO sequence orthology; ISS sequence or structural similarity

Genes annotated directly (1):
- Alkbh1 (alkB homolog 1, histone H2A dioxygenase): enables, ISS; IEA; ISO
